Organism: Caenorhabditis elegans
Source: WormEnrichr library Coexpression Predicted GO Cellular Component 2018
Set type: genes predicted for the term from their co-expression with genes already linked to it

Genes (132):
aatf-1, adr-1, apc-1, atl-1, B0024.11, bmk-1, bop-1, byn-1, C16A3.6, C18A3.3, C25G4.2, C37H5.5, C43E11.9, cps-6, csn-5, dao-5, dcaf-1, dcr-1, ddb-1, ddx-23, dis-3, dnc-1, E02H1.1, elpc-4, emb-30,
emg-1, exos-7, exos-9, F10E9.4, F23B12.7, F29A7.6, F30A10.9, F52C12.6, F52C6.3, F53E10.6, F55F8.3, gldi-1, H06I04.3, him-1, htp-3, ife-2, jmjd-1.2, K04C2.2, K05C4.5, K12H4.3, lars-2, let-716, lpd-6, mac-1, mes-3,
met-2, mog-7, mrpl-13, mrpl-15, mrpl-38, mrps-5, mtcu-2, mtm-1, mtr-4, mtrf-1L, nap-1, nath-10, ngp-1, nobh-1, nog-1, nol-10, nol-14, nol-16, nol-53, nol-6, nrde-1, nrde-2, nst-1, nsun-1, nsun-5,
parn-1, pot-1, prdx-6, pro-1, pro-2, pro-3, prp-3, puf-12, pus-1, R05G6.4, rad-50, rbd-1, rbm-28, rha-2, riok-2, rpac-40, rpc-1, rpc-25, rpoa-1, rpoa-2, rpoa-49, rpom-1, rrp-1, rrsr-1, rsl-24D1,
set-29, smc-4, smg-3, T20B12.3, T22H9.1, T23D8.3, tag-151, teg-4, tif-1A, toe-1, trr-1, ubr-4, utp-14, utp-20, vars-1, W04C9.4, W09C3.4, W09C5.1, wdr-46, Y41C4A.9, Y45F10D.7, Y47G6A.9, Y48A6B.3, Y52B11A.10, Y53C12B.1,
Y54E10A.10, Y54E5A.5, Y61A9LA.10, zhit-3, ZK1127.4, ZK1127.5, znf-622

Gene set: preribosome (GO:0030684)
